Structure: head muscle
Species: Caenorhabditis elegans
Database: Alliance of Genome Resources curated wild-type expression
Description: body wall muscle in the head, including first eight cells of each muscle quadrants which are innervated by nerve ring neurons.
Identifier: WBbt:0006761
Parent terms: is a body wall musculature; part of head

Genes expressed here (200):
- folt-1: (Nematoda Life Stage, in situ reporter) PMID:17475669
- ceh-44: (Nematoda Life Stage, in situ reporter) PMID:17244357
- K05B2.2: (Nematoda Life Stage, in situ reporter) PMID:24098140
- osg-1: (Nematoda Life Stage, in situ reporter) PMID:25527286
- ins-6: (Nematoda Life Stage, in situ reporter) PMID:25128585
- atg-4.1: (Nematoda Life Stage, in situ reporter) PMID:17244357
- selt-1.1: (all stages Ce, in situ reporter) PMID:28347729
- sea-1: (Nematoda Life Stage, in situ reporter) PMID:17244357
- pdp-1: (Nematoda Life Stage, in situ reporter) PMID:21533078
- ins-27: (Nematoda Life Stage, in situ reporter) PMID:23539137
- ceh-24 (Homeobox protein ceh-24): (Nematoda Life Stage, in situ reporter) PMID:17244357
- bus-2 (Hexosyltransferase): (Nematoda Life Stage, in situ reporter) PMID:20980242
- mir-90: (Nematoda Life Stage, in situ reporter) PMID:18981266
- crn-7: (larva Ce, in situ reporter) PMID:19809494
- C54D10.5: (Nematoda Life Stage, in situ reporter) PMID:28108553
- dhrr-1: (Nematoda Life Stage, in situ reporter) PMID:7581455
- daf-19: (Nematoda Life Stage, in situ reporter) PMID:17244357
- snt-3: (Nematoda Life Stage, in situ reporter) PMID:33570571
- ins-8: (Nematoda Life Stage, in situ reporter) PMID:23539137
- T27A8.2: (Nematoda Life Stage, in situ reporter) PMID:17244357
- hex-5: (Nematoda Life Stage, in situ reporter) PMID:17636254
- ceh-9: (Nematoda Life Stage, in situ reporter) PMID:17244357
- mir-35: (Nematoda Life Stage, in situ reporter) PMID:18981266
- lron-8: (Nematoda Life Stage, in situ reporter) PMID:22138642
- lim-7: (Nematoda Life Stage, in situ reporter) PMID:17244357
- sfrp-1: (Nematoda Life Stage, RNA in situ) PMID:21653614
- ceh-49: (Nematoda Life Stage, in situ reporter) PMID:17244357
- ins-33: (Nematoda Life Stage, in situ reporter) PMID:23539137; (Nematoda Life Stage, in situ reporter) PMID:25128585
- hmbx-1: (Nematoda Life Stage, in situ reporter) PMID:17244357
- T06G6.5: (Nematoda Life Stage, in situ reporter) PMID:17244357
- dys-1: (Nematoda Life Stage, in situ reporter) PMID:9933302
- attf-6: (Nematoda Life Stage, in situ reporter) PMID:17244357
- pitr-1 (Phosphate transporter): (Nematoda Life Stage, expression assay) PMID:27449055
- srh-11: (Nematoda Life Stage, in situ reporter) PMID:29293491
- lin-15B: (L1 larva Ce, in situ reporter) PMID:22901814
- lim-4: (Nematoda Life Stage, in situ reporter) PMID:17244357
- mir-53: (Nematoda Life Stage, in situ reporter) PMID:18981266
- acr-15: (Nematoda Life Stage, in situ reporter) PMID:17081982
- flp-11: (Nematoda Life Stage, in situ reporter) PMID:15236235
- fkh-2: (Nematoda Life Stage, in situ reporter) PMID:17244357
- hmg-20 (HMG box domain-containing protein): (Nematoda Life Stage, in situ reporter) PMID:17244357
- cey-3: (Nematoda Life Stage, in situ reporter) PMID:17244357
- lev-11 (Levamisole resistant protein 11;Tropomyosin;Tropomyosin isoforms a/b/d/f;Tropomyosin isoforms c/e): (Nematoda Life Stage, in situ reporter) PMID:29496965
- unc-63: (Nematoda Life Stage, in situ reporter) PMID:16672334
- mex-5: (Nematoda Life Stage, in situ reporter) PMID:17244357
- tlp-1: (Nematoda Life Stage, in situ reporter) PMID:17244357
- cct-7: (Nematoda Life Stage, in situ reporter) PMID:18062952
- pnc-1: (Nematoda Life Stage, in situ reporter) PMID:19820182
- glt-1: (Nematoda Life Stage, in situ reporter) PMID:17681948
- F08G12.1: (Nematoda Life Stage, in situ reporter) PMID:18284693; (Nematoda Life Stage, in situ reporter) PMID:17612406
- calu-2 (EF-hand domain-containing protein): (Nematoda Life Stage, in situ reporter) PMID:18284693
- lgc-46: (Nematoda Life Stage, in situ reporter) PMID:17612406
- rcat-1: (Nematoda Life Stage, in situ reporter) PMID:17244357
- mls-2: (Nematoda Life Stage, in situ reporter) PMID:17244357
- let-418: (L2 larva Ce, in situ reporter) PMID:22901814
- ceh-38: (larva Ce, in situ reporter) PMID:22901814; (Nematoda Life Stage, in situ reporter) PMID:17244357
- ztf-26: (Nematoda Life Stage, in situ reporter) PMID:23586691
- ceh-41: (Nematoda Life Stage, in situ reporter) PMID:17244357
- tsp-17: (adult Ce, in situ reporter) PMID:25474638
- mir-41: (Nematoda Life Stage, in situ reporter) PMID:18981266
- F37B4.10: (Nematoda Life Stage, in situ reporter) PMID:17244357
- hmg-4: (Nematoda Life Stage, in situ reporter) PMID:17244357
- srx-41 (7TM GPCR serpentine receptor class x (Srx) domain-containing protein): (Nematoda Life Stage, in situ reporter) PMID:17244357
- dlc-2: (Nematoda Life Stage, in situ reporter) PMID:21695221
- glb-1: (Nematoda Life Stage, in situ reporter) PMID:18844991
- cah-4: (Nematoda Life Stage, in situ reporter) PMID:22245567
- hmg-5: (Nematoda Life Stage, in situ reporter) PMID:17244357
- ins-34: (Nematoda Life Stage, in situ reporter) PMID:23539137
- oma-1: (Nematoda Life Stage, in situ reporter) PMID:17244357
- ins-18: (Nematoda Life Stage, in situ reporter) PMID:23539137
- mig-1: (Nematoda Life Stage, in situ reporter) PMID:17612406
- mep-1: (L2 larva Ce, in situ reporter) PMID:22901814
- trx-2: (Nematoda Life Stage, in situ reporter) PMID:22220943
- mir-71 (ncRNA): (Nematoda Life Stage, in situ reporter) PMID:18981266
- dop-1: (Nematoda Life Stage, in situ reporter) PMID:14568548
- ins-7: (Nematoda Life Stage, in situ reporter) PMID:23539137
- ins-4: (Nematoda Life Stage, in situ reporter) PMID:23539137
- oma-2: (Nematoda Life Stage, in situ reporter) PMID:17244357
- sup-35: (Nematoda Life Stage, in situ reporter) PMID:17244357
- mir-80: (Nematoda Life Stage, in situ reporter) PMID:18981266
- nssp-84: (Nematoda Life Stage, in situ reporter) PMID:18284693
- attf-4: (Nematoda Life Stage, in situ reporter) PMID:23586691
- pfd-5: (Nematoda Life Stage, in situ reporter) PMID:18062952
- mir-794 (ncRNA): (Nematoda Life Stage, in situ reporter) PMID:18981266
- sta-1: (Nematoda Life Stage, in situ reporter) PMID:17244357
- ztf-22: (Nematoda Life Stage, in situ reporter) PMID:17244357
- egl-36: (Nematoda Life Stage, in situ reporter) PMID:9247272
- dct-13: (Nematoda Life Stage, in situ reporter) PMID:17244357
- srb-17: (Nematoda Life Stage, in situ reporter) PMID:29293491
- dig-1: (Nematoda Life Stage, in situ reporter) PMID:16887823
- endu-2: (Nematoda Life Stage, in situ reporter) PMID:30104389
- syg-1: (Nematoda Life Stage, in situ reporter) PMID:17612406; (Nematoda Life Stage, in situ reporter) PMID:19341471
- cfi-1: (Nematoda Life Stage, immunohistochemistry) PMID:11959845
- mir-51: (Nematoda Life Stage, in situ reporter) PMID:18981266
- ins-1: (Nematoda Life Stage, in situ reporter) PMID:23539137
- irx-1: (Nematoda Life Stage, in situ reporter) PMID:17244357
- nhr-44: (Nematoda Life Stage, in situ reporter) PMID:17244357
- ins-5: (Nematoda Life Stage, in situ reporter) PMID:23539137
- zip-5: (Nematoda Life Stage, in situ reporter) PMID:17244357
- ins-30: (Nematoda Life Stage, in situ reporter) PMID:23539137
- mir-45: (Nematoda Life Stage, in situ reporter) PMID:18981266
- mir-359: (Nematoda Life Stage, in situ reporter) PMID:18981266
- aak-2: (Nematoda Life Stage, in situ reporter) PMID:24516399
- ztf-25: (Nematoda Life Stage, in situ reporter) PMID:17244357
- nob-1: (Nematoda Life Stage, in situ reporter) PMID:17244357
- ztf-17: (Nematoda Life Stage, in situ reporter) PMID:17244357
- ceh-33: (Nematoda Life Stage, in situ reporter) PMID:17244357; (Nematoda Life Stage, in situ reporter) PMID:35324425
- lgc-55: (Nematoda Life Stage, in situ reporter) PMID:19574391
- ins-2: (Nematoda Life Stage, in situ reporter) PMID:23539137
- ceh-91: (Nematoda Life Stage, in situ reporter) PMID:17244357
- K08D12.3: (Nematoda Life Stage, in situ reporter) PMID:24516405
- kin-1: (Nematoda Life Stage, in situ reporter) PMID:27496951
- tbx-39: (Nematoda Life Stage, in situ reporter) PMID:17244357
- K12H6.12: (Nematoda Life Stage, in situ reporter) PMID:17244357
- etr-1: (Nematoda Life Stage, in situ reporter) PMID:21611156
- lin-4: (Nematoda Life Stage, in situ reporter) PMID:18981266
- elpc-2: (Nematoda Life Stage, in situ reporter) PMID:31213517
- ceh-90: (Nematoda Life Stage, in situ reporter) PMID:17244357
- unc-98: (Nematoda Life Stage, in situ reporter) PMID:17244357
- bkip-1: (Nematoda Life Stage, in situ reporter) PMID:21148004
- ttx-3: (Nematoda Life Stage, in situ reporter) PMID:9292724
- tni-1: (Nematoda Life Stage, in situ reporter) PMID:23229311
- ztf-6: (L2 larva Ce, in situ reporter) PMID:29301976; (L1 larva Ce, in situ reporter) PMID:29301976
- lsy-2: (Nematoda Life Stage, in situ reporter) PMID:17244357
- ceh-18: (Nematoda Life Stage, in situ reporter) PMID:17244357
- pfd-6: (Nematoda Life Stage, in situ reporter) PMID:18062952
- uba-1 (E1 ubiquitin-activating enzyme): (Nematoda Life Stage, in situ reporter) PMID:21611156
- nhr-57: (Nematoda Life Stage, in situ reporter) PMID:17244357
- mir-241: (Nematoda Life Stage, in situ reporter) PMID:18981266
- T28B8.1: (Nematoda Life Stage, in situ reporter) PMID:17284674
- zfp-2: (Nematoda Life Stage, in situ reporter) PMID:17244357
- ser-2: (Nematoda Life Stage, in situ reporter) PMID:17284674; (Nematoda Life Stage, in situ reporter) PMID:23565061
- ins-11: (Nematoda Life Stage, in situ reporter) PMID:23539137
- let-7: (Nematoda Life Stage, in situ reporter) PMID:18981266; (Nematoda Life Stage, in situ reporter) PMID:23201578
- ztf-8: (Nematoda Life Stage, in situ reporter) PMID:16777607
- pqn-24 (Prion-like-(Q/N-rich)-domain-bearing protein): (Nematoda Life Stage, in situ reporter) PMID:17848203; (Nematoda Life Stage, in situ reporter) PMID:21611156
- ceh-17: (Nematoda Life Stage, in situ reporter) PMID:17244357
- unc-129: (Nematoda Life Stage, in situ reporter) PMID:16458514
- lin-11: (Nematoda Life Stage, in situ reporter) PMID:17244357
- mab-5: (Nematoda Life Stage, in situ reporter) PMID:17244357
- ser-3: (Nematoda Life Stage, in situ reporter) PMID:17021164
- ceh-37: (Nematoda Life Stage, in situ reporter) PMID:17244357
- ceh-79: (Nematoda Life Stage, in situ reporter) PMID:17244357
- unc-62: (Nematoda Life Stage, in situ reporter) PMID:23586691
- cam-1: (Nematoda Life Stage, in situ reporter) PMID:10556063
- cct-2: (Nematoda Life Stage, in situ reporter) PMID:18062952
- nhr-187: (Nematoda Life Stage, in situ reporter) PMID:17244357
- ccch-2: (Nematoda Life Stage, in situ reporter) PMID:17244357
- F58G1.2: (Nematoda Life Stage, in situ reporter) PMID:17244357
- ins-36: (Nematoda Life Stage, in situ reporter) PMID:23539137
- hbl-1: (Nematoda Life Stage, in situ reporter) PMID:17244357
- gap-2: (Nematoda Life Stage, in situ reporter) PMID:9619631
- ztf-7: (L4 larva Ce, in situ reporter) PMID:22901814
- acr-16: (Nematoda Life Stage, in situ reporter) PMID:17081982
- znf-782 (C2H2-type domain-containing protein): (Nematoda Life Stage, in situ reporter) PMID:17244357
- egl-44: (Nematoda Life Stage, in situ reporter) PMID:23586691
- str-114 (Serpentine receptor class r-10): (Nematoda Life Stage, in situ reporter) PMID:29293491
- rsbp-1: (Nematoda Life Stage, in situ reporter) PMID:19923320; (Nematoda Life Stage, in situ reporter) PMID:21611156
- mig-6: (Nematoda Life Stage, in situ reporter) PMID:20805556
- ins-10: (Nematoda Life Stage, in situ reporter) PMID:23539137
- pfd-3: (Nematoda Life Stage, in situ reporter) PMID:18062952
- paqr-2: (Nematoda Life Stage, in situ reporter) PMID:21712952
- sms-1: (Nematoda Life Stage, in situ reporter) PMID:27711049
- nhr-15: (Nematoda Life Stage, in situ reporter) PMID:17244357
- pie-1: (Nematoda Life Stage, in situ reporter) PMID:17244357
- ins-15 (INSulin related): (Nematoda Life Stage, in situ reporter) PMID:23539137
- unc-16: (Nematoda Life Stage, in situ reporter) PMID:11738026
- ucp-4: (Nematoda Life Stage, in situ reporter) PMID:15893362
- ins-17: (Nematoda Life Stage, in situ reporter) PMID:23539137
- ccch-3 (C3H1-type domain-containing protein): (Nematoda Life Stage, in situ reporter) PMID:17244357
- pan-1: (Nematoda Life Stage, in situ reporter) PMID:22138642
- madf-10: (Nematoda Life Stage, in situ reporter) PMID:18284693
- unc-27: (Nematoda Life Stage, in situ reporter) PMID:23229311; (Nematoda Life Stage, in situ reporter) PMID:15743415
- pqm-1: (Nematoda Life Stage, in situ reporter) PMID:17244357
- mec-8: (Nematoda Life Stage, immunohistochemistry) PMID:12397108
- mir-785 (ncRNA): (Nematoda Life Stage, in situ reporter) PMID:18981266
- dpl-1: (L1 larva Ce, in situ reporter) PMID:22901814
- F47B8.3 (Glutaredoxin domain-containing protein): (Nematoda Life Stage, in situ reporter) PMID:18284693
- ceh-81: (Nematoda Life Stage, in situ reporter) PMID:17244357
- srg-29: (Nematoda Life Stage, in situ reporter) PMID:29293491
- pfd-1: (Nematoda Life Stage, in situ reporter) PMID:18062952
- npr-5: (Nematoda Life Stage, in situ reporter) PMID:19356718; (Nematoda Life Stage, in situ reporter) PMID:35239681
- hlh-25: (adult Ce, in situ reporter) PMID:26438299; (larva Ce, in situ reporter) PMID:26438299; 1 more
- ctnb-1: (Nematoda Life Stage, in situ reporter) PMID:17244357
- npr-22: (Nematoda Life Stage, in situ reporter) PMID:26949257
- Y116A8C.19: (Nematoda Life Stage, in situ reporter) PMID:17244357
- ins-26: (Nematoda Life Stage, in situ reporter) PMID:23539137
- nhr-68: (Nematoda Life Stage, in situ reporter) PMID:17244357
- sdz-12: (Nematoda Life Stage, in situ reporter) PMID:17244357
- unc-36: (Nematoda Life Stage, in situ reporter) PMID:25214488
- vab-3: (Nematoda Life Stage, in situ reporter) PMID:17244357
- hrpc-1: (adult hermaphrodite Ce, in situ reporter) PMID:22901814
- ins-3: (Nematoda Life Stage, in situ reporter) PMID:23539137
- gcy-12: (adult Ce, in situ reporter) PMID:26434723
- ceh-5 (Homeobox protein ceh-5): (Nematoda Life Stage, in situ reporter) PMID:17244357; (Nematoda Life Stage, in situ reporter) PMID:32601060
- unc-119: (Nematoda Life Stage, in situ reporter) PMID:15892079
- ric-7: (Nematoda Life Stage, in situ reporter) PMID:24631238
- tni-3: (Nematoda Life Stage, in situ reporter) PMID:21611156; (Nematoda Life Stage, in situ reporter) PMID:23229311; 1 more
- ceh-85: (Nematoda Life Stage, in situ reporter) PMID:17244357
- efl-2: (Nematoda Life Stage, in situ reporter) PMID:17244357
